# PMC3117856__F3

Organism: Homo sapiens
Source: Harmonizome dataset PFOCR Pathway Figure Associations 2024
Set type: pathway
Association: protein-pathway associations extracted from figures in published literature
Measurement: association by literature curation

MAPK signaling pathway (Pathway Figure Optical Character Recognition, )

Genes (12):
NGF, CRKL, FAS, MAX, EGF, ELK1, GCK, MPI, FOS, FLNA, FGR, ECSIT

Study: PMC3117856
Link: https://pfocr.wikipathways.org/figures/PMC3117856__F3.html
